# Connecting tubular cell, Kidney

Organism: Mus musculus
Source: CellMarker 2.0
Tissue: Kidney
Condition: normal

Marker genes (7):
- Calb1 (calbindin 1): experiment (PMID 30826016, 32487174)
- Ccl20 (C-C motif chemokine ligand 20): experiment (PMID 30826016)
- Defb9 (defensin beta 9): experiment (PMID 30826016)
- Fam89a (family with sequence similarity 89, member A): experiment (PMID 30826016)
- Klk1 (kallikrein 1): experiment (PMID 32487174)
- Stap1 (signal transducing adaptor family member 1): experiment (PMID 30826016)
- Trpv5 (transient receptor potential cation channel, subfamily V, member 5): experiment (PMID 30826016, 33859189)

Papers: Representation and relative abundance of cell-type selective markers in whole-kidney RNA-Seq data. Kidney international 2019 (PMID 30826016) | Systematic assessment of tissue dissociation and storage biases in single-cell and single-nucleus RNA-seq workflows. Genome biology 2020 (PMID 32487174) | Single cell regulatory landscape of the mouse kidney highlights cellular differentiation programs and disease targets. Nature communications 2021 (PMID 33859189)
